# silver ion transmembrane transporter activity (GO:0015080)

Organism: Mus musculus
Source: miEAA, GO Annotations indirect mature

microRNAs (4):
- mmu-miR-15a-5p
- mmu-miR-297a-5p
- mmu-miR-324-3p
- mmu-miR-541-5p
